Influenza GSE3203
Homo sapiens, Enrichr library Disease Signatures from GEO up 2014

Study: GSE3203
Set type: genes differentially expressed in disease samples or models against controls
Resource: http://www.ncbi.nlm.nih.gov/geo/

Genes (300):
GART, FAM120C, HOMER1, LPAR6, DUS4L, TSPAN9, BAZ1A, CYP2F1, IRF9, CLASP1, PLXNB1, CRHR1, MRE11, TRIM6-TRIM34, RAC3, MFSD2A, EIF5B, AFF1, SLFN13, RSPH4A, MGST2, HIP1, TRIM5, ZFP42, SIX4,
SMARCAL1, KCNJ15, MPEG1, IRF1, KIF3B, MITD1, CD86, DCP2, EDEM1, PARP14, CCT7, SETD1A, SETDB2, RGL3, TMEM204, AK7, PPA1, GREB1, IFIT2, GZMH, CCNA1, ANKFY1, PHETA2, MTOR, TTR,
ASNS, BCAT1, TMEM131L, HSP90AA1, CD47, ZDHHC6, KIF1B, GBP7, LYSMD2, TSR1, TOR1AIP2, PINX1, TDRD7, CHKA, IPO5, CD300LF, BFAR, SLC10A2, MMP24, BCL11A, PSME4, BCHE, SYNGR1, MTAP, HCRT,
CHLSN, RABEPK, RAE1, AMACR, RTP4, AGK, CMPK2, SOST, AP3B1, HSPA5, MS4A6A, SAMHD1, ISOC1, SLAMF7, C19orf12, LY86, DCUN1D2, NDUFA10, CDC37, IFIT1, GBP6, LDAH, ZNF239, GOT2, MAK16,
GNS, TRIM25, RSAD2, CCDC68, RUFY3, REST, ST13, NUP205, USP40, POLR3B, N4BP1, IFI16, CYCS, PMEPA1, TMEM140, SHISA5, BCL2, ATXN2, TMEM106A, MYO10, ANGPTL1, GALE, MTO1, SVOPL, GPATCH4,
NUP133, CBL, RBL1, FCN1, SRFBP1, GYPC, TLR3, SCFD1, IFIT1B, TUBA8, IER5L, FCGBP, APEX1, ARCN1, TIMM23, KCNAB1, HEATR1, PPP1R16B, PLAC8, NR4A3, COX18, IL15, TRAF1, FAM111A, WDR18,
PIK3AP1, TAP1, PNO1, ATP6V1B2, SCRT2, OAS1, MRPL1, CYBB, P4HA1, DLL1, SLU7, TOR1AIP1, SIDT1, ZKSCAN1, XRN1, TIMM8A, IFIT3, HEATR5A, TMA16, S100B, HDGFL3, LOC102723899, DOP1A, FASTKD1, CCL17,
DTX4, PRMT6, SF3A1, ZNF365, FOXA3, IQGAP3, GSPT1, BDKRB2, SLC9A8, EXOC4, RCSD1, HNMT, CUTC, CKAP5, MAPK14, HSH2D, EHD3, OAS2, AHR, EPSTI1, DAXX, RHOD, FSAF1, RNF213, ADAR,
TIRAP, VTA1, PNPT1, CNR2, GNAS, ST3GAL6, ATF3, AK5, SLFN5, MAP2K5, BMPR1B, SCAMP5, ZFP1, TRIM44, NAMPT, DNASE1L3, CAB39L, ANKLE2, NDUFAB1, MAT1A, TNFSF10, STEAP3, LDLR, MTHFD1, GNRHR,
MKRN2, SLC25A3, SYNE2, BABAM2, PPT1, UBQLN1, NUDCD1, C1QBP, RILPL1, MSGN1, NOL8, EIF2AK2, C11orf24, EIF2S1, RPS2, SUCLG2, CCDC85A, BOD1L1, SAMD9L, HNF4A, CNOT10, TUBB6, TENT4A, BBX, RBM5,
EPB41L2, VPS41, UVRAG, FAM3B, UTP20, TRAFD1, YARS1, STAT1, NT5C3A, HERC6, IFIH1, TRIM21, RBM26, SLC35F3, DDX39A, IRGM, USP18, GIT2, PPP3R2, PFKP, CRYBA1, EXOSC1, PGD, TFB1M, PRCP,
WDR75, GRSF1, DCAF1, IFI44, HJURP, FGF16, RPTOR, PARP9, MCOLN3, TAPBP, XAF1, SAFB, GLIS1, GEMIN6, CCDC13, AXDND1, ITPR2, DNAJC13, CCT5, FAM120A, MARCHF5, NMRAL1, HSPA9, CCR5, NMI
